Organism: Danio rerio
Source: ZFIN single-gene phenotypes, by affected structure or process
Aspect: zebrafish anatomy

Genes whose perturbation gives this phenotype (19):
- pomt1 (protein-O-mannosyltransferase 1): (synapse decreased distribution) pomt1<sa14667/sa14667> (AB) ZDB-PUB-240126-13; (synapse structurally discontinuous) pomt1<sa14667/sa14667> (AB) ZDB-PUB-240126-13
- gpr179 (G protein-coupled receptor 179): (decreased functionality) WT + MO1-gpr179 ZDB-PUB-120215-13
- atoh7 (atonal bHLH transcription factor 7): (increased amount) atoh7<th241/th241> (TL) ZDB-PUB-080924-4
- vit (vitrin): (transmission of nerve impulse decreased process quality) AB + MO1-vit ZDB-PUB-171205-16
- banp (BTG3 associated nuclear protein): (decreased amount) banp<rw337/rw337> ZDB-PUB-220810-2; (mislocalised) banp<rw337/rw337> ZDB-PUB-220810-2
- pde6c (phosphodiesterase 6C, cGMP-specific, cone, alpha prime): (axon displaced) pde6c<w59/w59> ZDB-PUB-071219-20; (nucleus displaced) pde6c<w59/w59> ZDB-PUB-071219-20
- irx7 (iroquois homeobox 7): (decreased amount) AB + MO3-irx7 ZDB-PUB-120430-19
- znf644a (zinc finger protein 644a): (increased distribution) AB + MO1-znf644a ZDB-PUB-160823-4; (spatial pattern) AB + MO1-znf644a ZDB-PUB-160823-4; (absent) AB + MO1-znf644a ZDB-PUB-160823-4; 1 more
- vsx2 (visual system homeobox 2): (decreased amount) nns3Tg; nns5Tg + MO3-vsx2 + MO4-vsx2 ZDB-PUB-090407-16; (decreased amount) nns3Tg; nns5Tg + MO2-vsx2 ZDB-PUB-090407-16
- id2a (inhibitor of DNA binding 2a): (absent) WT + MO1-id2a ZDB-PUB-101018-26
- ctbp2a (C-terminal binding protein 2a): (cytoskeleton of presynaptic active zone morphology) WT + MO1-ctbp2a ZDB-PUB-050201-3
- top2b (DNA topoisomerase II beta): (axon morphology) s318tTg + MO1-top2b (TL) ZDB-PUB-110603-15; (axon morphology) top2b<s380/s380> (TL) ZDB-PUB-110603-15
- insm1a (INSM transcriptional repressor 1a): (decreased amount) q16aTg; q16bTg + MO3-insm1a ZDB-PUB-130709-31; (decreased amount) WT + MO3-insm1a ZDB-PUB-130709-31; (immature) WT + MO3-insm1a ZDB-PUB-130709-31
- lbhl (LBH regulator of WNT signaling pathway, like): (decreased amount) AB + MO1-lbhl ZDB-PUB-150523-5
- ehmt2 (euchromatic histone lysine methyltransferase 2): (absent) AB + MO1-ehmt2 ZDB-PUB-160823-4
- dctn1a (dynactin subunit 1a): (decreased amount) dctn1a<s309/s309> (TL) ZDB-PUB-080924-4
- irx1a (iroquois homeobox 1a): (decreased amount) WT + MO3-irx1a ZDB-PUB-060210-6; (decreased amount) WT + MO2-irx1a ZDB-PUB-060210-6
- egr1 (early growth response 1): (poorly differentiated) AB + MO6-egr1 ZDB-PUB-130222-28
- mif (macrophage migration inhibitory factor): (decreased amount) WT + MO3-mif ZDB-PUB-071219-3

Further genes annotated to more specific terms (6):
- celsr3 (cadherin, EGF LAG seven-pass G-type receptor 3)
- dscaml1 (DS cell adhesion molecule like 1)
- get1 (guided entry of tail-anchored proteins factor 1)
- pappaa (pregnancy-associated plasma protein A, pappalysin 1a)
- pum3 (pumilio RNA-binding family member 3)
- slc1a2b (solute carrier family 1 member 2b)

Phenotype: retinal bipolar neuron
A bipolar neuron found in the retina and having connections with photoreceptors cells and neurons in the inner plexiform layer.
Identifier: ZFA:0009318
Parent terms: is a bipolar neuron
Child terms with annotated genes: ON-bipolar cell (7); OFF-bipolar cell (1); cone retinal bipolar cell (1)
